# Absent nipple

Organism: Homo sapiens
Source: Human Phenotype Ontology gene annotations

Congenital failure to develop, and absence of, the nipple.

Genes with this phenotype in their diseases (14):
- CDH11 (cadherin 11): Branchioskeletogenital syndrome (ORPHA:1299, very rare)
- EDA (ectodysplasin A): X-linked hypohidrotic ectodermal dysplasia (OMIM:305100)
- EDARADD (EDAR associated via death domain): ectodermal dysplasia 11A, hypohidrotic/hair/tooth type, autosomal dominant (OMIM:614940, occasional); ectodermal dysplasia 11B, hypohidrotic/hair/tooth type, autosomal recessive (OMIM:614941, occasional)
- FIG4 (FIG4 phosphoinositide 5-phosphatase): Yunis-Varon syndrome (OMIM:216340, 4/14)
- IKZF2 (IKAROS family zinc finger 2): ICHAD syndrome (OMIM:621234, 2/2)
- KDM6A (lysine demethylase 6A): Kabuki syndrome 1 (OMIM:147920, 5/12)
- KMT2D (lysine methyltransferase 2D): choanal atresia-athelia-hypothyroidism-delayed puberty-short stature syndrome (OMIM:620186, 2/9); Kabuki syndrome 1 (OMIM:147920, 5/12)
- PORCN (porcupine O-acyltransferase): Focal dermal hypoplasia (ORPHA:2092, very rare)
- PTPRF (protein tyrosine phosphatase receptor type F): breasts and/or nipples, aplasia or hypoplasia of, 2 (OMIM:616001, 2/3)
- RSPO2 (R-spondin 2): tetraamelia syndrome 2 (OMIM:618021, 1/7)
- SLC25A24 (solute carrier family 25 member 24): Fontaine progeroid syndrome (OMIM:612289)
- TOP2B (DNA topoisomerase II beta): B-cell immunodeficiency, distal limb anomalies, and urogenital malformations (OMIM:609296, 1/1)
- TP63 (tumor protein p63): Limb-mammary syndrome (ORPHA:69085, frequent); ADULT syndrome (ORPHA:978, frequent); ADULT syndrome (OMIM:103285)
- TWIST2 (twist family bHLH transcription factor 2): Barber-Say syndrome (OMIM:209885, 1/12)

Identifier: HP:0002561
Synonyms: Absent nipples; Athelia
Parent terms: is a Aplasia/Hypoplasia of the nipples
